# Embryo Resorption

Organism: Homo sapiens
Source: DisGeNET, all sources
Class: Organism Function

Score 0.3 or more (7):
- GRK2 (G protein-coupled receptor kinase 2)
- SLC31A1 (solute carrier family 31 member 1)
- GPX4 (glutathione peroxidase 4)
- LIF (LIF interleukin 6 family cytokine)
- UBE2N (ubiquitin conjugating enzyme E2 N)
- PARG (poly(ADP-ribose) glycohydrolase)
- LCMT1 (leucine carboxyl methyltransferase 1)

UMLS: C0013937
